# endonucleolytic cleavage in ITS1 to separate SSU-rRNA from 5.8S rRNA and LSU-rRNA from tricistronic rRNA transcript (SSU-rRNA, 5.8S rRNA, LSU-rRNA)

Organism: Danio rerio
Source: Gene Ontology annotations
Aspect: biological process
Evidence codes: IBA biological aspect of ancestor

Endonucleolytic cleavage between the SSU-rRNA and the 5.8S rRNA of an rRNA molecule originally produced as a tricistronic rRNA transcript that contained the Small SubUnit (SSU) rRNA, the 5.8S rRNA, and the Large SubUnit (LSU) rRNA, in that order, from 5' to 3' along the primary transcript.

Genes annotated directly: involved in, IBA (4):
- fbxw11a (F-box and WD repeat domain containing 11a)
- kri1 (KRI1 homolog)
- rps21 (ribosomal protein S21)
- rrp9 (ribosomal RNA processing 9, U3 small nucleolar RNA binding protein)

Identifier: GO:0000447
Parent terms: is a endonucleolytic cleavage of tricistronic rRNA transcript (SSU-rRNA, 5.8S rRNA, LSU-rRNA); part of maturation of SSU-rRNA from tricistronic rRNA transcript (SSU-rRNA, 5.8S rRNA, LSU-rRNA); part of maturation of 5.8S rRNA from tricistronic rRNA transcript (SSU-rRNA, 5.8S rRNA, LSU-rRNA)
